Organism: Homo sapiens
Source: Harmonizome dataset DGIdb Drug Targets 2026
Set type: drug
Association: protein-drug associations by data aggregation and curation
Measurement: association by data aggregation

Genes (7):
MAPK13 MAPK12 MAPK11 PRKD2 PRKD3 ROCK1 MAPK14

Set: VX-702
Link: https://dgidb.org/results?searchType=drug&searchTerms=VX-702
